Organism: Homo sapiens
Source: Enrichr library DisGeNET
Set type: genes associated with a disease
Resource: https://www.disgenet.org

Genes (27):
- ABCC8 (ATP binding cassette subfamily C member 8)
- DDC (dopa decarboxylase)
- FN1 (fibronectin 1)
- FOXA2 (forkhead box A2)
- GCG (glucagon)
- GCK (glucokinase)
- GLP1R (glucagon like peptide 1 receptor)
- GLUD1 (glutamate dehydrogenase 1)
- HADH (hydroxyacyl-CoA dehydrogenase)
- HAO1 (hydroxyacid oxidase 1)
- HAO2 (hydroxyacid oxidase 2)
- HNF1A (HNF1 homeobox A)
- HNF4A (hepatocyte nuclear factor 4 alpha)
- IGF1 (insulin like growth factor 1)
- IQGAP1 (IQ motif containing GTPase activating protein 1)
- KCNA3 (potassium voltage-gated channel subfamily A member 3)
- KCNJ11 (potassium inwardly rectifying channel subfamily J member 11)
- MAP4K3 (mitogen-activated protein kinase kinase kinase kinase 3)
- NES (nestin)
- PDX1 (pancreatic and duodenal homeobox 1)
- PGM1 (phosphoglucomutase 1)
- PMM2 (phosphomannomutase 2)
- SAR1A (secretion associated Ras related GTPase 1A)
- SEL1L (SEL1L adaptor subunit of SYVN1 ubiquitin ligase)
- SLC16A1 (solute carrier family 16 member 1)
- SST (somatostatin)
- UCP2 (uncoupling protein 2)

Gene set: Congenital Hyperinsulinism
